Organism: Homo sapiens
Source: Harmonizome dataset GO Cellular Component Annotations 2025
Set type: cellular component
Association: gene-cellular component associations from curated gene annotations
Measurement: association by literature curation

Genes (7):
ZG16B, CLDN5, SLC28A2, MTCL1, NEDD4, LNX1, CXADR

Set: apicolateral plasma membrane
The apical end of the lateral plasma membrane of epithelial cells. (Gene Ontology, GO_0016327)
Link: http://amigo.geneontology.org/amigo/term/GO:0016327
